Organism: Homo sapiens
Source: ChEA3 tissue library, breast
Content: genes co-expressed with the factor in samples of this tissue

Co-expressed genes (300):
SLC35E3, ZNF383, RPS6KA5, MTO1, CA5A, ZNF850, ZNF445, RP11-111M22.2, LRRC57, ZNF793, MCF2L2, ZNF506, LINC02210, ACBD7, RP11-307A17.2, TOGARAM2, SAG, MORN3, CYB5R5, LYRM7, CSPG4P12, ZNF674, METTL2B, ZNF562, WDR31,
PPP5D1P, GABPB2, KLRD1, CATSPER2, FAM227A, ACOT11, ATXN3, C2orf92, SCAI, TMEM192, ASB3, C2orf81, ABRAXAS1, ZKSCAN3, CRYBB2P1, C5AR2, GALR1, AP4S1, CLN5, CHST12, ZNF519, HINFP, CCDC125, HELB, YIPF4,
ZNF829, CYP3A5, AGO3, EYS, CCDC30, DNAL1, MPLKIP, ZNF483, DRAXIN, HYKK, TMEM236, RP11-169L17.3, NANOG, OLA1P3, RP11-455G16.1, WDPCP, C4orf36, ALG11, FAM221A, TCAF2, LRIG2, TMEM212, TCF23, C2CD3, MAPKAPK5,
RAD51D, INTU, TVP23C, ZNF765, RNF125, FRK, MTRFR, GTF2IRD2, FGF13, NOPCHAP1, SCAND2P, CHST6, SULT1B1, TYW5, ASPA, ZNF713, TRMT9B, ORC4, MYLK3, ODF2L, TCEANC2, THAP6, CCDC122, OPA3, SLC7A14,
CDKL5, ZNF154, PAAF1, PSPN, ZBTB8B, SMIM31, MORC4, XPNPEP3, ZNF774, KPNA5, NMNAT1, ZNF556, SLC4A5, GSG1, GEMIN6, SLC26A8, ZNF766, PCBD2, ZNF397, ZNF493, HTN1, AC156455.2, PCDHA4, XRCC2, MEIOC,
SLFN12L, XKR9, ZNF419, RP11-484L7.2, ZNF8, WTIP, ZNF566, KIR3DX1, RP11-551L14.4, ZNF283, ATP6V0A2, CACNB4, ZNF430, EFCAB11, ADAM32, SLC25A16, MIPOL1, ZNF225, HLA-DQA1, CFAP221, ZNF665, INO80C, CFLAR, ZNF546, ARL10,
RPAP2, CNKSR3, MMS22L, RASEF, ZNF347, COL28A1, TBC1D32, DAPK2, CFAP69, POLR1HASP, ZNF670-ZNF695, ATP10B, ZNF70, UNC80, ZNF554, SMAD2, CYSLTR1, NIBAN3, SLC6A20, RP11-10O17.1, RP11-44F14.1, TSLIG3C, ZNF605, ZNF321P, CCDC144A,
PLCXD1, ATP6AP1L, RP11-74M13.4, UNC13C, CYB5R4, CHRNA7, SCN3B, CROCCP3, GPALPP1, FEM1A, ZNF549, ZFP14, IZUMO1, DPY19L2P2, SEC14L6, ORAI2, SPATA6L, GYG2P1, FTO, KCTD19, LCLAT1, CNR2, IDO2, ABHD18, SNX29P2,
NPFFR1, MPV17L, DHODH, GSTO2, OPHN1, ANKRD36BP2, CCDC180, ZBTB25, HERC2P8, NOS1, RP11-153M7.3, FAM153B, SLC16A10, PKD1L2, NPAP1, PLEKHA5, ZNF385C, C4BPB, FBXO48, ZNF471, ZNF791, STK33, AL023806.1, TMEM266, ZNF726,
GRAMD4P3, CFAP92, ZNF844, ZNF280D, ST3GAL2, ASTN2, NKAP, SLC27A5, CTCFL, RILPL2, PARP15, HERC2P5, DACT3, RP5-1000K24.2, ZNF396, ZNF100, PATE4, AC008072.1, HEMK1, ZNF714, PUS7L, CA5B, RNFT2, AL136097.1, BLOC1S6,
TMEM67, KCNV1, ZNF264, SLC24A4, RPAIN, TMEM116, SHPRH, FAM106A, FAM228B, TMC2, DCDC1, GNRHR2, OR7D2, SLC9A4, KLHL33, GK5, ZNF440, ZNF619, TCTN1, ATP9B, RP11-308D16.2, C12orf60, DNAI4, LCTL, DDX25,
LRMDA, FAM47E, FAM241A, ZNF268, ZNF37A, ZNF37BP, IGHVII-30-43, SIRT5, MRPL42, GPR82, ZNF19, GTF2IP7, PXYLP1, PIGP, TSSC2, LRRC74B, CRPPA, TIGD1, ZNF568, SCLY, UQCRHL, APOL4, ERVW-1, ALG14, OR7E94P

Transcription factor: ZNF891 (zinc finger protein 891)
